# TGFBR1 (transforming growth factor beta receptor 1)

Organism: Homo sapiens
Source: PTMsigDB
Category: kinase substrate sites curated by PhosphoSitePlus

Substrates and sites (6):
- SMAD2 (SMAD family member 2): S467; S465; S464
- EEF1A1 (eukaryotic translation elongation factor 1 alpha 1): S300
- ENG (endoglin): S646; S649
- TGFBR3 (transforming growth factor beta receptor 3): S831
- TP63 (tumor protein p63): S68; S66
- OTUB1 (OTU deubiquitinase, ubiquitin aldehyde binding 1): S18
